Curated Gene Ontology annotations of one organism (part 1 of 2)
Evidence codes: IC inferred by curator; IDA direct assay; ISS sequence or structural similarity; ND no data

2-oxoglutarate-dependent dioxygenase activity (molecular function, GO:0016706)
- GG18702 (Bifunctional lysine-specific demethylase and histidyl-hydroxylase NO66): enables, ISS

3',2'-cyclic GMP-AMP synthase activity (molecular function, GO:0140700)
- GG20550 (Cyclic GMP-AMP synthase-like receptor 1): enables, ISS

3',5'-cyclic-GMP phosphodiesterase activity (molecular function, GO:0047555)
- Pde6 (cGMP-specific 3',5'-cyclic phosphodiesterase): enables, ISS

3'-5' exonuclease activity (molecular function, GO:0008408)
- WRNexo (3'-5' exonuclease): enables, ISS

5'-3' DNA helicase activity (molecular function, GO:0043139)
- Dere\GG24002 (DNA 5'-3' helicase): enables, ISS

AMPylase activity (molecular function, GO:0070733)
- GG10411 (Protein adenylyltransferase Fic): enables, ISS

ATP binding (molecular function, GO:0005524)
- GG18780 (Regulator of telomere elongation helicase 1 homolog): enables, ISS

ATP hydrolysis activity (molecular function, GO:0016887)
- okr (DNA repair and recombination protein RAD54-like): enables, ISS

D-amino acid transmembrane transporter activity (molecular function, GO:0042943)
- NAAT1 (Sodium-dependent nutrient amino acid transporter 1): enables, ISS

DNA binding (molecular function, GO:0003677)
- His4 (Histone H4): enables, ISS PMID:11922104; enables, ISS
- kay (Transcription factor kayak): enables, ISS
- twi (Protein twist): enables, ISS

DNA helicase activity (molecular function, GO:0003678)
- GG18780: enables, ISS

DNA-binding transcription factor activity (molecular function, GO:0003700)
- foxo (Forkhead box protein O): enables, ISS

GPI anchor binding (molecular function, GO:0034235)
- qvr (UPAR/Ly6 domain-containing protein qvr): enables, ISS

GTPase activity (molecular function, GO:0003924)
- Ras85D (Ras-like protein 1): enables, ISS
- mEFG1 (Elongation factor G, mitochondrial): enables, ISS
- mRRF2 (Ribosome-releasing factor 2, mitochondrial): enables, ISS

L-tryptophan 2,3-dioxygenase activity (molecular function, GO:0004833)
- v (Tryptophan 2,3-dioxygenase): enables, ISS

N4-(beta-N-acetylglucosaminyl)-L-asparaginase activity (molecular function, GO:0003948)
- GG24090 (Putative N(4)-(beta-N-acetylglucosaminyl)-L-asparaginase GG24090): enables, ISS

Wnt-protein binding (molecular function, GO:0017147)
- wls (Protein wntless): enables, ISS

alcohol dehydrogenase (NAD+) activity (molecular function, GO:0004022)
- Adh (Alcohol dehydrogenase): enables, ISS

alpha-amylase activity (molecular function, GO:0004556)
- Amyrel (Alpha-amylase-related protein): enables, ISS

amino acid:sodium symporter activity (molecular function, GO:0005283)
- NAAT1: enables, ISS

carboxylic ester hydrolase activity (molecular function, GO:0052689)
- sws (Neuropathy target esterase sws): enables, ISS

cell adhesion molecule binding (molecular function, GO:0050839)
- otk (Tyrosine-protein kinase-like otk): enables, ISS

cholesterol-protein transferase activity (molecular function, GO:0140853)
- hh (Protein hedgehog): enables, ISS

chromatin binding (molecular function, GO:0003682)
- caly (Ubiquitin carboxyl-terminal hydrolase calypso): enables, ISS

chromatin insulator sequence binding (molecular function, GO:0043035)
- e(y)2 (Enhancer of yellow 2 transcription factor): enables, ISS

cysteine-type deubiquitinase activity (molecular function, GO:0004843)
- caly: enables, ISS
- Usp36 (Ubiquitin carboxyl-terminal hydrolase 36): enables, ISS

double-stranded RNA binding (molecular function, GO:0003725)
- GG20550: enables, IDA PMID:34261127

dynein complex binding (molecular function, GO:0070840)
- dtr (Dynein axonemal assembly factor 1 homolog): enables, ISS

endopeptidase activity (molecular function, GO:0004175)
- hh: enables, ISS

glutamate-gated receptor activity (molecular function, GO:0004970)
- Nmdar1 (Glutamate [NMDA] receptor subunit 1): enables, ISS

heme binding (molecular function, GO:0020037)
- v: enables, ISS

heparin binding (molecular function, GO:0008201)
- iHog (Interference hedgehog): enables, ISS

histone H3K36 demethylase activity (molecular function, GO:0051864)
- GG18702: enables, ISS

histone H3K4me/H3K4me2/H3K4me3 demethylase activity (molecular function, GO:0034647)
- GG18702: enables, ISS

histone H3R17 methyltransferase activity (molecular function, GO:0035642)
- Art4 (Histone-arginine methyltransferase CARMER): enables, ISS

histone H3R2 methyltransferase activity (molecular function, GO:0070611)
- Art4: enables, ISS

histone H3R26 methyltransferase activity (molecular function, GO:0140903)
- Art4: enables, ISS

insulin receptor binding (molecular function, GO:0005158)
- chico (Insulin receptor substrate 1): enables, ISS

insulin-like growth factor receptor binding (molecular function, GO:0005159)
- chico: enables, ISS

iron ion binding (molecular function, GO:0005506)
- GG18702: enables, ISS

iron-sulfur cluster binding (molecular function, GO:0051536)
- Nubp1 (Cytosolic Fe-S cluster assembly factor Nubp1 homolog): enables, ISS

methylthioribulose 1-phosphate dehydratase activity (molecular function, GO:0046570)
- GG17808 (Probable methylthioribulose-1-phosphate dehydratase): enables, ISS

microtubule binding (molecular function, GO:0008017)
- hook (Protein hook): enables, ISS
- spas (Spastin): enables, ISS
- Jupiter (Microtubule-associated protein Jupiter): enables, ISS

microtubule severing ATPase activity (molecular function, GO:0008568)
- spas: enables, ISS

molecular_function (molecular function, GO:0003674)
- GG24907 (FHIP family protein GG24907): enables, ND
- GG17526 (NFU1 iron-sulfur cluster scaffold homolog, mitochondrial): enables, ND
- GG20882 (Protein crossbronx-like): enables, ND
- GG13587 (Coiled-coil domain-containing protein 22 homolog): enables, ND
- GG17591 (DM7 family protein GG17591): enables, ND
- GG20738 (L-asparaginase-like protein GG20738): enables, ND
- GG18945 (NAD(P)H-hydrate epimerase): enables, ND
- GG13569 (Protein anon-73B1): enables, ND
- GG17593 (DM7 family protein GG17593): enables, ND
- clu (Protein clueless): enables, ND
- cbx (Protein crossbronx): enables, ND
- CecC (Cecropin-C): enables, ND
- GG18443 (WD repeat-containing protein 55 homolog): enables, ND
- cue (Protein cueball): enables, ND
- GG19680 (DM7 family protein GG19680): enables, ND
- GG12524 (Zinc finger protein-like 1 homolog): enables, ND

molybdenum cofactor sulfurtransferase activity (molecular function, GO:0008265)
- mal (Molybdenum cofactor sulfurase): enables, ISS

molybdopterin synthase activity (molecular function, GO:0030366)
- Mocs2B (Molybdopterin synthase catalytic subunit): contributes to, ISS

neuropeptide hormone activity (molecular function, GO:0005184)
- Crz (Pro-corazonin): enables, ISS

neutral L-amino acid transmembrane transporter activity (molecular function, GO:0015175)
- NAAT1: enables, ISS

phosphatidylcholine lysophospholipase A1 activity (molecular function, GO:0004622)
- sws: enables, ISS

protein heterodimerization activity (molecular function, GO:0046982)
- twi: enables, ISS

protein homodimerization activity (molecular function, GO:0042803)
- iHog: enables, ISS
- twi: enables, ISS

protein kinase activity (molecular function, GO:0004672)
- otk: enables, ISS

protein serine kinase activity (molecular function, GO:0106310)
- GG21441 (Serine/threonine-protein kinase GG21441): enables, ISS

protein serine/threonine kinase activity (molecular function, GO:0004674)
- GG21441: enables, ISS

protein serine/threonine phosphatase activity (molecular function, GO:0004722)
- fig (Protein phosphatase PTC7 homolog fig): enables, ISS

protein-arginine omega-N asymmetric methyltransferase activity (molecular function, GO:0035242)
- Art4: enables, ISS

protein-arginine omega-N monomethyltransferase activity (molecular function, GO:0035241)
- Art4: enables, ISS

protein-arginine omega-N symmetric methyltransferase activity (molecular function, GO:0035243)
- Art7 (Protein arginine N-methyltransferase 7): enables, ISS

protein-containing complex binding (molecular function, GO:0044877)
- His2B (Histone H2B): enables, ISS (has input NuA4 histone acetyltransferase complex)

ribosome binding (molecular function, GO:0043022)
- RpS21 (Small ribosomal subunit protein eS21): enables, ISS

signaling receptor activity (molecular function, GO:0038023)
- otk: enables, ISS

single-stranded DNA binding (molecular function, GO:0003697)
- Dere\GG24002: enables, ISS

structural constituent of cytoskeleton (molecular function, GO:0005200)
- Jupiter: enables, ISS

structural constituent of egg chorion (molecular function, GO:0005213)
- dec (Defective chorion protein): enables, ISS PMID:1774787

structural constituent of vitelline membrane (molecular function, GO:0008316)
- Vm32E (Vitelline membrane protein Vm32E): enables, ISS

tRNA binding (molecular function, GO:0000049)
- GG10584 (Cytoplasmic tRNA 2-thiolation protein 1): enables, ISS

telomeric repeat DNA binding (molecular function, GO:0042162)
- cav (Telomere-binding protein cav): enables, ISS

transcription cis-regulatory region binding (molecular function, GO:0000976)
- mael (Protein maelstrom): enables, ISS

transcription coregulator activity (molecular function, GO:0003712)
- lilli (AF4/FMR2 family member lilli): enables, ISS

translation elongation factor activity (molecular function, GO:0003746)
- mEFG1: enables, ISS

translation initiation factor activity (molecular function, GO:0003743)
- eIF3a (Eukaryotic translation initiation factor 3 subunit A): enables, ISS
- eIF3d1 (Eukaryotic translation initiation factor 3 subunit D-1): enables, ISS
- eIF3b (Eukaryotic translation initiation factor 3 subunit B): enables, ISS
- eIF3d2 (Eukaryotic translation initiation factor 3 subunit D-2): enables, ISS

translation repressor activity (molecular function, GO:0030371)
- smg (Protein Smaug): enables, ISS

trehalose transmembrane transporter activity (molecular function, GO:0015574)
- Tret1 (Facilitated trehalose transporter Tret1): enables, ISS

zinc ion binding (molecular function, GO:0008270)
- GG17808: enables, ISS

Golgi membrane (cellular component, GO:0000139)
- wls: located in, ISS

NMDA selective glutamate receptor complex (cellular component, GO:0017146)
- Nmdar1: part of, ISS

Ndc80 complex (cellular component, GO:0031262)
- Spc25 (Kinetochore protein Spc25): part of, ISS; part of, ISS PMID:17333235

P granule (cellular component, GO:0043186)
- mael: located in, ISS

PR-DUB complex (cellular component, GO:0035517)
- caly: part of, ISS

PeBoW complex (cellular component, GO:0070545)
- GG10358 (Ribosome biogenesis protein WDR12 homolog): part of, ISS

SAGA complex (cellular component, GO:0000124)
- e(y)2: part of, ISS
- Sgf11 (SAGA-associated factor 11 homolog): part of, ISS

SMC loading complex (cellular component, GO:0032116)
- GG16893 (MAU2 chromatid cohesion factor homolog): part of, ISS
- Dere\GG21418 (Nipped-B protein): part of, ISS

autosome (cellular component, GO:0030849)
- tef (Protein teflon): located in, ISS

axoneme (cellular component, GO:0005930)
- dtr: located in, ISS

cellular_component (cellular component, GO:0005575)
- GG24907: is active in, ND
- GG17526: is active in, ND
- GG20882: is active in, ND
- GG13587: is active in, ND
- GG17591: is active in, ND
- GG20738: is active in, ND
- GG18945: is active in, ND
- GG17593: is active in, ND
- clu: is active in, ND
- cbx: is active in, ND
- GG18443: is active in, ND
- cue: is active in, ND
- GG19680: is active in, ND
- GG12524: is active in, ND

centrosome (cellular component, GO:0005813)
- spas: located in, ISS

chromatin (cellular component, GO:0000785)
- GG16893: located in, ISS
- caly: located in, ISS

cytoplasm (cellular component, GO:0005737)
- EndoA (Endophilin-A): located in, ISS
- chico: located in, ISS
- IntS3 (Integrator complex subunit 3 homolog): located in, ISS
- foxo: located in, ISS
- PrBP (Probable cGMP 3',5'-cyclic phosphodiesterase subunit delta): located in, ISS
- Jupiter: located in, ISS
- smg: located in, ISS
- wuho (tRNA (guanine-N(7)-)-methyltransferase non-catalytic subunit wuho): located in, ISS
- asun (Protein asunder): located in, ISS
- Art4: located in, ISS
- hh: located in, ISS
- GG14241 (Diacylglycerol kinase eta): located in, ISS
- mael: located in, ISS
- king-tubby (Protein king tubby): located in, ISS
- RpS21: located in, ISS

cytosol (cellular component, GO:0005829)
- Mocs2B: located in, ISS
- GG10584: located in, ISS
- Nubp1: located in, ISS
- GG21627 (Cytoplasmic tRNA 2-thiolation protein 2): located in, ISS
- Jupiter: located in, ISS
- Mocs2A (Molybdopterin synthase sulfur carrier subunit): located in, ISS

dense fibrillar component (cellular component, GO:0001651)
- Fib (rRNA 2'-O-methyltransferase fibrillarin): located in, ISS

egg chorion (cellular component, GO:0042600)
- dec: located in, ISS PMID:1774787

endoplasmic reticulum membrane (cellular component, GO:0005789)
- wls: located in, ISS
- sws: located in, ISS; is active in, ISS
- Ddrgk1 (DDRGK domain-containing protein 1): located in, ISS

endosome (cellular component, GO:0005768)
- hook: located in, ISS
- flower (Calcium channel flower): located in, ISS

endosome membrane (cellular component, GO:0010008)
- wls: located in, ISS

eukaryotic translation initiation factor 3 complex (cellular component, GO:0005852)
- eIF3a: part of, ISS
- eIF3d1: part of, ISS
- eIF3b: part of, ISS
- eIF3d2: part of, ISS

extracellular region (cellular component, GO:0005576)
- TotE (Protein Turandot E): located in, ISS
- Vm32E: located in, ISS
- TotB1 (Protein Turandot B1): located in, ISS
- Crz: located in, ISS
- Dsk (Drosulfakinins): located in, ISS
- TotM (Protein Turandot M): located in, ISS
- TotB2 (Protein Turandot B2): located in, ISS
- Manf (Mesencephalic astrocyte-derived neurotrophic factor homolog): located in, ISS
- TotX (Protein Turandot X): located in, ISS

female germ cell nucleus (cellular component, GO:0001674)
- wuho: located in, ISS

intracellular membrane-bounded organelle (cellular component, GO:0043231)
- chico: located in, ISS

lysosome (cellular component, GO:0005764)
- GG24090: located in, ISS

male germ cell nucleus (cellular component, GO:0001673)
- wuho: located in, ISS

membrane (cellular component, GO:0016020)
- EndoA: located in, ISS
- Ras85D: located in, ISS
- GG10411: located in, ISS
- iHog: located in, ISS
- Pde6: located in, ISS

membrane raft (cellular component, GO:0045121)
- qvr: located in, ISS

microtubule associated complex (cellular component, GO:0005875)
- Jupiter: part of, ISS

mitochondrial intermembrane space (cellular component, GO:0005758)
- HtrA2 (Serine protease HTRA2, mitochondrial): located in, ISS

mitochondrial membrane (cellular component, GO:0031966)
- HtrA2: located in, ISS

mitochondrial nucleoid (cellular component, GO:0042645)
- Dere\GG24002: located in, ISS

mitochondrial outer membrane (cellular component, GO:0005741)
- Pgam5 (Serine/threonine-protein phosphatase Pgam5, mitochondrial): located in, ISS

mitochondrion (cellular component, GO:0005739)
- GG25208 (Succinate dehydrogenase assembly factor 2-B, mitochondrial): located in, ISS
- GG10665 (Succinate dehydrogenase assembly factor 2-A, mitochondrial): located in, ISS

molybdopterin synthase complex (cellular component, GO:1990140)
- Mocs2B: part of, ISS
- Mocs2A: part of, ISS

neuromuscular junction (cellular component, GO:0031594)
- wls: located in, ISS
- Fsn (F-box/SPRY domain-containing protein 1): located in, ISS

nuclear pore (cellular component, GO:0005643)
- e(y)2: part of, ISS

nucleolus (cellular component, GO:0005730)
- GG24014 (Pescadillo homolog): located in, ISS
- Usp36: located in, ISS

nucleoplasm (cellular component, GO:0005654)
- GG16893: located in, ISS
- Ars2 (Serrate RNA effector molecule homolog): located in, ISS
- GG24014: located in, ISS
- Eaf (Ell-associated factor Eaf): located in, ISS

nucleosome (cellular component, GO:0000786)
- His4: part of, ISS PMID:11922104; part of, ISS

nucleus (cellular component, GO:0005634)
- GG16893: located in, ISS
- GG18702: located in, ISS
- WRNexo: located in, ISS
- chico: located in, ISS
- IntS3: located in, ISS
- foxo: located in, ISS
- caly: located in, ISS
- PrBP: located in, ISS
- sina (E3 ubiquitin-protein ligase sina): located in, ISS PMID:12537575
- GG18780: located in, ISS
- Jupiter: located in, ISS
- lilli: located in, ISS
- Eaf: located in, ISS
- wuho: located in, ISS
- asun: located in, ISS
- kay: located in, ISS
- Art4: located in, ISS
- hh: located in, ISS
- okr: located in, ISS
- mael: located in, ISS
- king-tubby: located in, ISS
- ohgt (Protein cereblon): located in, ISS
- Spc25: located in, ISS
- tef: located in, ISS
- twi: located in, ISS
- cav: located in, ISS

Organism: Drosophila erecta
